GO term: cell migration in diencephalon
Species: Mus musculus
Database: Gene Ontology annotations
Description: The orderly movement of a cell that will reside in the diencephalon.
Identifier: GO:0061381
Parent terms: is a forebrain cell migration; part of diencephalon development
Aspect: biological process
Evidence codes: IMP mutant phenotype

Genes annotated directly (1):
- Foxb1 (forkhead box B1): involved in, IMP PMID:19046377
